# Defective CHST3 causes SEDCJD

Organism: Homo sapiens
Source: Harmonizome dataset Reactome Pathways 2024
Set type: pathway
Association: protein-pathway associations from curated pathways
Measurement: association by literature curation

Genes (8):
- DCN (decorin)
- CSPG4 (chondroitin sulfate proteoglycan 4)
- CHST3 (carbohydrate sulfotransferase 3)
- BCAN (brevican)
- BGN (biglycan)
- VCAN (versican)
- NCAN (neurocan)
- CSPG5 (chondroitin sulfate proteoglycan 5)

Link: https://reactome.org/PathwayBrowser/#/R-HSA-3595172
